Organism: Homo sapiens
Source: Enrichr library Jensen TISSUES (part 2 of 4)
Set type: genes or proteins expressed in a tissue or cell type
Resource: http://tissues.jensenlab.org/

Genes, continued:
FKBP14, SLN, KLF9, GUCY2C, ZMYND8, SERGEF, DIPK2A, ALAS1, VASH2, PHC3, POLB, RNF170, CCDC190, SPOCK1, ICOSLG, RRP1B, CBL, TMEM114, PTCH2, SEC31B, B1AKH7, GNPDA2, STEAP2, EPHB4, OR51G1,
METTL15, FCRLB, IGIP, DOLPP1, ABCC9, SIRAL1, FJX1, NBPF12, BDKRB1, LRRFIP2, CABIN1, IGSF3, FBLN7, PAX4, POLR3GL, SPIRE2, KIF11, DCAF7, ENKD1, GLRX5, SPMAP1, ITFG1, ZNF682, DYNLT2, STARD5,
KIF12, LRRC1, MAGEA4, SPDYE1, DDX5, WDR83, S100A2, OSER1, SUSD6, MMP26, GTF2H1, SYAP1, IKZF4, THOP1, RHOA, FCAR, PTER, EXOSC10, TRIM41, UGGT2, CERT1, ATP6V1D, TYMS, RPS15, TAGAP,
FSD2, DKK2, UBQLN1, RCN3, CLK2, PIERCE1, SLC37A1, CGGBP1, PTMS, SYCP2L, ACADVL, TBC1D16, DHRS12, TAF7, ERLIN1, LPIN2, MN1, H2AC6, MGRN1, HYI, OARD1, TRIM5, LRIG3, TMC3, RANBP9,
OLIG3, ADD1, HVCN1, DTX1, TRIML1, FCER1G, CPLANE1, BTBD19, PLEKHG4B, KHDC4, METTL6, INCENP, RPS11, ELOA3BP, SHISA5, ABCD3, ZNF391, SLC2A5, NDUFS8, RPS28, STAU1, SFXN2, CCDC102A, PAK5, SCAMP4,
EFNA2, PATL1, SKP2, APTX, ADCY4, BAD, MPV17L, DPYSL5, ANKRD34C, ATP8B4, HAUS3, RTF1, CELF5, TACC3, ATG12, FSCB, CDKL4, MLF2, USF1, MTARC1, ACOT9, TRIM33, ISM2, GFRA2, TMEM120B,
KCTD11, PNN, ABHD2, RNF138, PIK3C2A, NHSL1, RPS6KA4, P4HA3, ABRAXAS2, MED21, HIPK4, ADGRE3, ZFYVE9, GOLGA6L1, ATP2B1, GPRASP2, MKRN2, RNF32-DT, CBLL2, LRRC8D, LIMK2, ANO3, CDC45, SCAF1, TNFSF4,
ABRA, FOXD4L1, FAM32A, MYEOV, HMCES, NKTR, CCT4, APOBEC3H, DNAJC17, PRSS53, ACTN2, ELMO3, HSD3B7, AMELY, AHCY, CYP2W1, KCTD4, GM2A, BRD3, WDR88, LINC01556, NUDCD3, DGKD, CYP2C8, DEFB114,
PTPN9, PAPOLG, VIP, ZSCAN9, AHNAK2, CCDC134, EIF2AK2, RPRD1A, DNAAF2, SRMS, TMEM31, TSPAN3, RGMA, SAAL1, ARHGAP23, MS4A3, FLT1, DSC3, AKT1, ACOT4, NAPB, PPP2R1A, MBD3, SELENOM, ELOA3P,
PCYOX1L, ADI1, ZNF763, TRAF1, PRRG4, NECAB1, ERGIC1, ACBD6, LCT, ZNRF3, PUS10, PPP1CC, XK, KIAA0586, TPSD1, PLA2G4D, VSTM4, CLPX, FCGRT, MYO1B, DUSP26, AKAP13, MRPS28, WDR31, FRG2,
EVL, FYB2, SLC25A23, CIDEC, PSTK, ST8SIA5, RUFY3, ANKIB1, MESD, SDHB, EID2, GPR150, TIRAP, PCDH19, SS18, THOC1, PGM2L1, MPC1, SPTAN1, ACO2, NTRK2, ZNF747, HGF, ARMCX3, OLIG2,
PPTC7, I3L0H9, ARFGEF1, CRY2, ADAMTSL5, RFX7, PTBP1, PRADC1, SPRY3, HPRT1, GALNT8, APBA1, G6PD, HEATR5B, PTK7, MPL, SRP72, ZNF490, ANKLE1, H2AX, BEND4, CAPN10, RERE, RPS6, RANBP17,
GJD4, TCEAL6, ACADL, ATOH7, CPA3, ITSN1, ECD, ANAPC5, QNG1, IQCK, ATP23, GALNT1, SHISA3, POMP, FNTA, GAB2, SSB, ZNF706, ARHGDIA, FAM153B, MAGEC1, QTGAL, EMX1, ENOSF1, OTUD5,
GABRD, TTC16, CLEC7A, MYO1E, SMAD4, SECTM1, CPT1A, ABHD5, POGK, CUTC, OR1B1, POLR1B, ERCC6L2, HEMK2, SLC13A4, PDP2, TMEM63C, LYG1, MTCL1, SMAD1, SEPTIN9, BEX2, L3MBTL4, E7EP86, ULBP1,
NEDD8, SYNDIG1L, TP53AIP1, ZNF776, CFB, ZKSCAN4, LRTM1, EXOC3L2, GARNL3, VAPB, BOD1L1, DCDC2, RPL14, FGF2, TBC1D31, IL18R1, P2RY12, PCK1, SDC4, GMCL1, SPATS2, PGF, MYH10, AJUBA, TRIM69,
CHRNB3, TSPAN14, ZFAND5, CPE, HECTD4, IRGQ, LXN, CHD2, DDB1, SOX2, KDELR2, HAUS7, UBE2O, MIPEP, OSM, GTF3C6, ARHGEF11, CLCN4, LTB4R2, RAD54B, STAR, EXO5, LIMCH1, CHST2, ZBED4,
ADAM23, CWC27, CTSC, PDGFB, C3orf36, CCDC9B, SAMSN1, NKX3-2, KLHL4, PPP1R13L, B4GALNT1, RBM15, TRIB2, VENTX, BAX, CEP44, SORBS2, POLR3H, AP2A2, SQLE, WDR11, ABHD6, ZNF134, FRMD7, PDE3B,
CEP192, ADPRS, SNAP91, NPR3, SLC35B3, WWC3, ATF3, TRPC7, REV3L, BLOC1S4, APOBEC3A, CEP170, PRMT5, ASCC3, CALHM6, RYR2, RIC8A, AKAP4, CCDC86, MND1, GRAMD2A, LINC02872, GET3, RAP1GDS1, TRIM65,
C1orf54, SPDL1, TFRC, TMEM35A, SF3B6, METTL8, FSTL4, PXDNL, PANK3, S100Z, LAMP5, ST8SIA6, CMTM4, PLEKHS1, MAN2B1, ATP5PF, EVA1B, C8orf48, ZNF70, PGM1, DLC1, ZNF559, LMOD1, RTP2, RNF111,
DPY30, EIF4E2, B2M, BPIFB6, F2Z353, CSF2RB, LINC01588, SLC9C1, SHB, GCDH, OTOP2, SIAE, PRICKLE1, PCDHAC2, USE1, CYP27A1, GPR161, RBM12B, TMEM47, LRAT, PRXL2B, ZNG1F, MKS1, VWA1, CHRNB1,
ACAT1, EPSTI1, CPNE8, ZFTRAF1, IRX2, SHFL, CIC, SON, KIAA1671, IRAK1BP1, CIP2A, PRNP, SF3B5, NUDT17, VWA5A, GPR63, RIMS2, ABCB9, CCAR1, ERN1, NES, ARSI, NKAIN1, HADHB, JADE1,
PLPPR3, SLC29A3, ATP13A4, KIAA1614, CFAP97, IRAG2, GALNTL6, OPTC, UBALD1, HNRNPK, PVALB, ZDHHC20, ZP1, TYW5, AGL, ITIH3, RORA, TBC1D15, AFF2, SPTBN1, GULP1, UMODL1-AS1, TMEM233, SET, ABCC8,
POLRMT, PPIG, S100A7, ANKRD61, ZNF740, SYN1, BST2, ALDH7A1, SAP30BP, SH3GLB2, DKFZP666M039, MUCL1, TVP23A, ANKRD13B, OSBP2, TRMT1L, CD9, PLA2G6, MAG, ATXN3, MASP2, ANXA11, ACO1, PGLYRP2, LY86,
DNAJC9, IFNA8, GRINA, TP73, TSPAN4, PPARD, JCAD, RUVBL1, CSKMT, VCF1, MRPS26, SEL1L3, FAM241A, NRN1L, MSRB1, MRPL3, GMPR2, FABP12, SDHAF3, FAIM, CA3, PNMA3, AMH, CD19, HAPLN3,
CENPF, BBS7, LRRC69, RASEF, WWP1, KIF13A, KLF15, RPL24, AGA, USP46, TPCN1, FASN, PABPN1, ARMCX4, PRSS12, MAMDC2, CCNQ, UQCC3, SYNCRIP, WWTR1, TMCC1, TOP6BL, HIPK3, IGFLR1, LPCAT1,
CC2D1A, GOLM1, CACNA1H, CASP9, ATP5F1A, NOBOX, SLC14A2, BICRAL, RTN4R, TRIM55, AHDC1, IL13, ALOX15, HABP4, FGF5, SNTA1, CDH12, HEY2, UBE2N, CYP2R1, MFSD11, SNED1, LRRC53, MICU2, RXRA,
SLC25A30, EFCAB14, STK35, MTA1, USP45, TESC, FBXO42, VAT1L, TIMM8B, USP54, CMTM5, COA6, ZNG1B, PHACTR2, EFCAB11, ARFGEF3, C11orf65, GOLGB1, TRIM35, SPI1, PARP10, B4DH84, TNFRSF1B, NUDT6, AOC2,
CYTIP, UBC, TMEM208, ANKRD13C-DT, HOXB3, TUBG2, FRMD5, FAM110C, CDKN1B, ACSBG2, ZNF69, SETX, KCNJ4, CDH5, PEMT, PHF7, CXorf58, HADHA, TSNAXIP1, NR5A2, RPS12, NAF1, ZNF837, MOAP1, LTBR,
GNAI1, GALR2, MTDH, CEBPZOS, HIBADH, INTS2, LMO2, H1-10, BIRC5, LRFN3, PML, TP53TG3C, GLG1, FXYD6, TRMT112, C19orf12, FERMT2, ACER1, STAB2, CEBPZ, TRMT6, CDC50A, RAD23A, SNU13, SUMO2,
CEACAM18, CHDH, SKI, SETD2, SAXO2, PLA2G3, PEX5, LARGE1, ECHDC1, MAP2K7, PIP4P1, GIGYF1, PPID, C5orf46, ERG28, MDH1, TBC1D7, LILRB5, WRNIP1, ZNF280A, ADH1A, GPR174, MICU3, PPP1R3F, PRPF40B,
FAM174B, NMI, COL7A1, CD4, EDEM2, CLDN11, MLLT3, CNR2, ARPC3, KNTC1, KCNT2, PHF11, HNMT, DDX1, NMNAT2, UBE2QL1, POC1A, CEP57, RARS2, SMARCA5, STRADB, OSBPL9, EXOSC9, TDRD5, YG018,
ATP4B, SLC25A33, EFNB3, SYCE3, SLCO4C1, NCAPG, GCN1, TTLL1, TSGA10, PGAP6, NRK, PSMG1, RAPGEFL1, TMEM74, LRRC27, ZNF195, CHST9, ACAP1, ALPK3, NUFIP1, CEP68, ZNF347, ELN, INPP5A, IDUA,
SCN4A, TBCEL, LARS1, SNX24, LRWD1, CDK11A, CT62, A4GALT, STKLD1, SETD1A, ALKBH1, PPP1R9A, EIF4EBP2, SLC16A7, KCNF1, PGGT1B, ENC1, PPP3CB, CETN2, ZNF582, MRPL10, FLVCR2, LRRC8B, CYBA, RTL8C,
CTNNA2, PKD2L2, RAB14, ZC3H18, NELFB, DHX30, GNAS, STX10, WASF3, FBXW10B, CDC42SE2, NAPG, ANXA2, CA2, DENND10, SLC25A31, RASSF2, EIF4B, HS2ST1, MEX3D, MORF4L2, SATB2, FAM110B, ADSL, GMEB2,
RPF1, MED31, CD79A, RMI1, KIFBP, UBE3D, MRPL20, SIX2, LAPTM4B, NEK1, POP7, IHO1, TEX29, GPM6B, RPF2, PTGR2, BRINP1, SEPTIN12, CMTR1, KIAA1755, GNPTAB, APOL5, TXNDC11, NUDCD1, TMEM128,
STT3A, HNRNPD, KCNE5, CCDC61, NXNL2, CLN5, STRN3, LPGAT1, SAMM50, YTHDC1, PFN3, DRAP1, PIGG, ARHGAP10, SRSF5, MTX1, PDE4A, ROCK1, LMNA, HPS6, TMEM100, NHSL3, ZNF704, SYT5, TPRG1,
TMEM196, ENPP2, NFKB2, SLC22A25, DTX4, PTGES2, EGFL7, NRIP1, IL5RA, BBS5, SPMIP10, KCNMB3, GRAMD2B, POLR2F, SMPDL3B, RNF214, PCYT1A, TFDP1, LACTB2, C19orf44, MAGI2, ATG14, WNT9A, DEFB132, DDX4,
SECISBP2, SCYL3, H7C2C1, ZNF667, RBCK1, TMEM70, GART, TFAM, TEKTIP1, ATG16L2, IRF2BP1, ANKRD12, RPAP3, KLHL15, PCTP, FAR2, VWA2, TNIK, ELMOD1, POLR3B, LY6E, CWF19L1, CTF1, MTM1, SFT2D2,
FIG4, ENTREP3, CAMK2G, H2AC17, NR3C2, SLC47A2, PLA2G12B, EFCAB6, EGR4, ZDHHC15, PPCS, POLE2, MRRF, GSTA3, BSDC1, MYO10, DDX50, CEP112, ZNF660, NADK, TBK1, DEPDC7, PECR, VXN, SRL,
A6NFM0, NDRG1, PLG, STON1, GSR, KAZN, SVOPL, RGS10, PPA1, UBTD2, AHSG, CCDC144A, MUTYH, HCCS, FEZ1, TTLL13, IDO1, CHN2, STEEP1, NUDT19, SLC75A1, CKS2, CENPV, KCTD17, CEP120,
CSDC2, MAGEB1, MBLAC2, NMU, GTF2E2, TPX2, SMARCA2, RPL21, BCS1L, ATP11B, TEX13B, PKIG, NDE1, PIK3CB, MAGEB4, INTS5, PSMA8, PRICKLE2, NSUN4, POLE3, KIAA0753, SLC5A10, HEATR5A, TM2D1, UQCRQ,
CFAP52, BTG1, GABRA6, SEC62, RBM23, MIIP, CHRM4, CAB39L, RABL2A, SFN, PSMC5, DIRAS2, TNMD, PKN1, MTERF1, DENND5B, EPB41L4B, PHF20L1, APEX1, TOP2B, HMGN3, SDHD, POFUT4, ATP1A2, CHD9,
PTF1A, LINC02871, MELK, NPM3, CRYM, NAT16, HEPACAM2, CSGALNACT2, CNEP1R1, LOC388813, CHAF1B, ANKRD9, GIMAP7, SUSD4, GDPGP1, ARHGEF40, C20orf144, ZNF227, ALLC, TUBGCP3, CMTM8, PGM5, PAM, LRRK2, MRPL39,
TM9SF4, STAT1, GATAD2B, NOP2, PNMA8B, RTL8A, GJB1, GPC4, GLI1, ALG9, AEBP2, RRP7A, EN2, TTC12, HEBP1, LURAP1, COA3, CST8, LMTK1, MED13L, FAM110D, HAUS8, NR1H3, EIF3CL, NXPH2,
GATD1, CISD1, ARID1B, MVD, SNRNP27, POLR1A, CFAP20, ADSS2, TMEM39A, DMRTA2, BLNK, POTEH, ZCCHC4, RNF6, MORF4L1, UBE2D4, SUMO4, PQBP1, RASSF3, MAGEH1, ZNF248, C5AR1, ALOX5AP, CCDC93, SLC47A1,
SNUPN, MZF1, SYT15, SCP2D1, XPA, QDPR, GEM, MYO1C, SHCBP1L, CDON, NCOR1, TUBGCP2, SLC35F4, CHST8, RSAD1, ZNF18, KIF17, RNF8, ABCG1, DCP2, COL11A1, HTR7, CEP76, EMX2, IKBKE-AS1,
DDIAS, SNX20, SGO1, GPR34, ZNF687, CXCL11, PRPF31, ZNF124, BAZ2B, ZNF407, CLXN, FADD, IL25, SHISAL2B, LRRC59, AGAP3, SETDB1, CTTN, AXIN2, PAIP2, EDC4, PRKD1, C8orf34, CPT1C, ZSWIM8,
KIAA1143, H2AC21, MEX3C, GPATCH2, WDR26, IL3RA, CLRN1, SULT2B1, KDM6A, FAM20A, SPDYC, LYSMD4, DGKQ, LRRK1, GALNT6, TSKU, ATP8A2, CALML3, RER1, TJP2, PANK2, CEP128, NEK5, NDOR1, ZNF420,
ADCY1, POPDC1, XPC, ACTR1A, TAS2R39, SUPT3H, CMYA5, CDK5RAP3, SSR4, ADIG, NOL4, BBS9, H2BC14, SDC3, STARD7, FAM50A, CFHR5, TGS1, STXBP4, ACOT6, SCRG1, EFEMP1, EXD2, PTCH1, CACNB4,
WDR59, CERS4, APPL1, LRCH2, PHB2, RNF148, GNB5, SLC16A2, PGR, RNMT, SAFB, DDX60, UNC5CL, ENPP4, TCF25, SAMD4B, WASHC3, CRTC1, PAPOLB, CBLC, TSR2, TTBK1, ACTR3B, RFC4, P2RY1,
USP33, CLP1, EIF1AX, P2RX4, RRH, TTC7B, HDAC6, PPP1R14B, HSDL2-AS1, TYMP, FEZ2, KPRP, CCL2, CALY, SPTLC2, PRAM1, ABHD11, MAPK15, POTEG, ERC1, HNF4G, CD68, SEPTIN14, TMEM45B, PKP2,
PLEKHF2, SEC14L1, NDUFS4, ACTG1, HTR1E, MPHOSPH9, LUM, ESYT3, THOC7, CERCAM, CASK, PDXP, ADAM29, SLC25A37, SLMAP, CHEK2, TNRC18, GLRA1, CA13, CHCHD6, CAGE1, RNASEK-C17orf49, PRKACG, WNT7B, PLET1,
PTPN20, MMP15, COQ9, SH2B3, PRKCE, CAMK4, ZNF613, PSMB3, TUBGCP5, CNKSR1, ANAPC1, SLC19A2, HELLS, TJP1, WAC, EIF5A, TATDN1, CNNM1, GNB2, MAPK8, SLC41A3, KRT32, CCDC9, TIMM8A, CCDC68,
KASH5, AASDHPPT, RAB29, GINS1, MDN1, TTLL4, MYL4, APLNR, ZNF287, H1-2, ATP5IF1, TBC1D2, LRP2BP, PPP4C, ARL6IP6, TGM1, RP9, NUP35, AVPI1, PLXNA1, NHLRC2, IQUB, REC114, LRRC2, KAZALD1,
MRPL54, CCN3, DBT, CNDP1, CYB561D2, ZFR2, IER5, HRK, ELOVL3, INTS4, SAYSD1, SLC30A4, SNX17, GOLIM4, SH2D4A, GLIPR1L2, NR4A3, NUDT16L1, DUSP1, PCDHB10, CSNK1G3, IFNA10, STC2, RIMOC1, RNF125,
KCNK1, TK2, SLC19A3, DENND2B, PLP2, EP300, MFHAS1, GGCX, GC, CIMAP1A, KIAA0513, EIF2B1, NISCH, USO1, SRR, NAP1L2, SOD2, PPP2R5B, HP1BP3, FOSL2, SNAI3, PDZD11, OTOP1, BMP6, ARHGEF2,
GNB1, FSTL5, GID8, MBD3L5, PPP2R2A, TERF2IP, BAIAP3, LMNTD1, ENO2, RCSD1, NSDHL, AFF3, ANXA2R, OCLN, SF1, SEMA3C, PLEKHA4, LYG2, AEBP1, PPM1E, CARTPT, SHROOM1, UBLCP1, FN1, ZNF622,
RXRB, PAX2, BBOX1, BAG2, TALDO1, WDR41, TOMM70, MFAP3L, SLC1A3, PYGB, RPN1, CD2AP, RRBP1, PLA2G1B, IFI6, SRRM3, LTBP1, SIGLEC8, AMZ2, MSX2, TTC7A, RASL11A, ISOC2, GAK, ZFP28,
PTPRR, THY1, BCAR3, HYAL4, NAA35, TOX2, SLC6A13, BEAN1, RRM1, STK31, WEE2, GGCT, VWA8, PCDHB11, YPEL4, TIGD6, MRPS6, PFDN4, AMD1, CNTN6, KRT15, RPL39L, CGRRF1, CLK3, ANKRD20A2P,
SHROOM4, RFX5, LINC01599, GSTK1, YBX3, CD55, SHC3, CPSF2, LNX2, ADA2, RAB11FIP5, FRK, CLUL1, ULK2, LLGL1, FAM13A, TMEM260, LCMT2, BMAL2, SNRNP48, DIPK2B, GPR61, AGPAT2, LRRC47, SULT4A1,
ZNF417, EMD, ATIC, PAOX, LRRC28, TSLIG2, SMC6, INPPL1, ABCB10, MIB2, EXOSC8, SFPQ, VSIG4, GRK5, NEGR1, PITPNM1, CKAP2, THAP2, LECT2, RGS7, TSR3, GPBP1, PRDX5, TBCK, HEXIM2,
ZNF79, SEC22A, H2AC20, STX1A, RAB6A, STRN, NRP2, RBFOX3, LIAS, DRC10, CAPSL, ERP44, TAF6L, LRRC18, DDB2, CHCHD2, NSFL1C, COPS9, KATNA1, DDT, DCST1, DZIP1, ASIC4, RTL8B, GADL1,
HOXC8, ADD2, H2BC12, TP53I3, ANKRD52, NLRP7, XKR9, SLC6A16, TPPP2, ARHGAP17, IRS2, EMC2, MRPL1, FAM184B, CALB2, C12orf57, MRAS, ILDR1, NPIPA3, CHD6, CUL7, MRPS15, PRPF8, YO026, PLCB2,
ANK3, SNRK, ATP5MJ, WNT2, ARHGEF25, MAPK6, CHURC1-FNTB, UBL4B, UBASH3A, STIMATE-MUSTN1, PWWP3B, BCKDHA, TEX9, FAT4, UNC13B, ACOT12, CNIH1, ERAL1, MIER3, MOGS, NPTXR, PIK3R1, POLR3A, TPRX1, CHRM3,
NSMCE1, NPR2, NAP1L6P, TEKT2, IFT122, BICRA, PHF5A, XKRX, FAM20C, MST1R, HSPD1, GATM, FAHD2A, RTL10, CLCF1, PLA2G4C, APRT, RNF13, MORN5, SKIC8, ZNF599, PTP4A2, PIGQ, NCAPD3, DENND1A,
DDX28, OGFR, LARP1, CNR1, GHDC, DZIP1L, KDM7A, STK26, GPR180, DNAAF9, EIF3H, PLEKHG7, PROS1, ABHD12B, NPAS3, EPGN, CLIP1, CCR9, DIP2C-AS1, MRAP2, EPO, ANKFY1, SAFB2, CGREF1, RGPD6,
NDUFA1, JUN, ACTRT1, TMEM108, ANKRD18B, KCNC3, PPP4R4, PPM1D, DNMT3A, MT-CO1, DHX37, OR51D1, LGALS4, HNRNPDL, QTRT2, CYP1B1, ARHGAP36, ATP5ME, MYO5A, CRACDL, COL6A6, SPIN1, SYNRG, NPLOC4, PICALM,
AXDND1, INF2, NPIPA1, ST3GAL2, USP42, FGFBP2, PODXL, LRRC36, ADRA1A, CHID1, ZNF367, TMEM179B, JPH1, FMNL3, PFDN1, DDX3X, IPO7, DHX15, C22orf15, SLC31A2, Q5XPU7, KHDRBS3, KAT14, IL12B, PFKFB3,
C11ORF48, EPHA4, PRKCSH, ZNF653, GLRX, EEF1AKMT2, NCEH1, CYLD, MT-CYB, HAVCR2, GLB1L2, GPR156, HDDC3, RPS4X, RBMXL1, XBP1, PDCD6IP, LINC02897, HKDC1, NTRK3, ANAPC7, CNOT3, KLHL8, YIPF4, SPINK8,
TMEM204, TCF4, IMMT, CPN2, NEK4, RSAD2, ZNF502, IL17RA, DDX47, ZBTB3, IFNGR1, ECE2, OR51E1, C18orf32, HBS1L, LBX1, SLC35D4, CAPN1, CHTF8, FZD8, PRDM2, MAPKAPK5, ATXN7L1, TARS3, MYF5,
GNAL, ARSF, SCD, RBM39, ACSBG1, YBEY, DOHH, POTEJ, WFDC3, B3GAT3, TRIM38, GPR3, CYFIP2, KMT5C, ARHGAP24, PLK4, ITGAV, MED12, FLNC, TBP, TIMM10, PLCD1, SFMBT1, SNRPD3, ZEB2,
ADAM2, PAK1, TMEM38A, SIGLECL1, NEK7, COPS5, TUBB4B, CCDC174, SRRM2, GLUL, PSME3, RIMS4, GNL2, KRTAP24-1, HPCA, DYNLRB2, IFI16, TRIM28, PSPN, NOL7, RALGPS2, CPB2, WFDC1, IGFBP5, PRKAR2B,
GGH, STARD4, TTLL2, C17orf100, EPB41L1, PI4KB, DNAJC10, COMMD10, MYBL2, ACADS, PLEKHM3, OGDH, TPD52L3, SPATS2L, LMAN2L, SLC22A3, CAMTA1, BEGAIN, SHISA6, AP5Z1, EIF3B, ANKRD33B, ATP6V0A2, PDE5A, TNS4,
ATP7A, PTPN18, PTPMT1, TMCC2, TOX3, DEFB121, DMC1, ATG5, EMILIN2, NELL1, HGS, D3DNK7, ASAP3, JMJD1C, NCOA1, WDR81, CKB, ZNF461, WDR90, PPP2R5C, HPCAL1, EXOSC7, INTS14, SLITRK1, GUCY1A2,
RNF185, PPP1CB, RBM38, BNIP1, AGFG1, TSHZ2, TPSG1, XAGE3, KIDINS220, CDR2L, ZC3H4, RCN1, ZHX3, ZWILCH, FAN1, PATZ1, MFSD6, ZNF792, IKBKB, HRH4, GAP43, NKAIN3, SMAD5, EGFR, CUL1,
GPAT4, ASTN2, RBM45, SRGAP2, ZBED11, STK11, RAD50, ZNF830, FBLIM1, CFAP157, SCN1A, BAALC, VPS51, DCAF16, L1TD1, ZBED5, GIT1, WDR62, ZDHHC12, FAM182B, DCTN1, LINC03122, UBE3B, MRPL47, PARD6A,
ALYREF, AKAIN1, NUP62CL, FIS1, EXOSC3, BICDL2, RHOT1, DRG2, HIF1A, ZNF7, CBR4, RASD2, CLEC4C, LOXL4, ADPRH, SLITRK3, SERHL2, TESPA1, ERAP1, TBX22, MEGF8, CIZ1, RRP8, NONO, LSM14B,
ANKRD6, THAP11, ZNF439, NUAK2, ZNG1E, PTPN2, DPPA4, CARD10, TMEM115, RPSA, NF1, F5, STXBP5, FHIT, GTF3C1, NFIC, ERG, DRD1, PNPLA5, SH3YL1, ATF4, EIF3L, ERCC1, MBTPS2, MAPK4,
C6orf62, SP6, EXOSC4, ADAMTSL4, TMEM144, HDLBP, MINK1, LOC729974, QRFP, FAM167B, ZNF615, GNAQ, PHF19, Q6ZRL6, SNCAIP, IK, CCR10, SDF2, CHERP, TUBGCP6, PRDM15, SMPD2, TFAP2C, CKMT1B, CNIH4,
KRT37, GPR153, MTSS2, TMEM65, KIRREL3, B9A019, ARC, PDE8A, LPIN1, PRKD2, MAP7, PRRT3, HAGH, SLC18A2, ACSS2, HOXA4, CDKL5, RASGEF1A, EFCAB10, ZDHHC23, LAD1, UBA1, EPHA1, DMAC2L, TNFRSF1A,
KMT2D, CWC25, ARL11, STARD9, APBB3, TMEM8B, PUS7, MGLL, KLHL36, GLYATL3, PRELID3B, DPM2, EP400, ATP8A1, EEA1, C7, SNRPA1, ROR2, WASH4P, MED4, SLC9A9, ZSCAN16, EIF3M, ETFA, GSDME,
DAB1, KAT5, ACOT8, PDXK, MED28, RPA1, KCNK16, B4GALNT4, PBRM1, RBM15B, RSPRY1, SULT1C2, TMX4, POLR1G, C14orf119, NUDT21, ENTREP2, ANXA6, FERRY3, PPL, NUDT2, SST, TMEM50B, S100B, SLC5A3,
CC2D1B, BNIP3L, RPN2, CCT7, ING1, MEP1A, RACGAP1, KDM5D, NOB1, IRX1, NOSTRIN, ASB3, AFAP1L1, NAA16, TRIM56, COPZ1, CHD1, DNAL1, ITLN2, DCPH1, CPQ, NOP53, APIP, FAM163A, ITPKC,
PARL, MARS1, TTC39A, MYH8, PTAFR, FFAR4, PHKG1, PRELID1, GCAT, RNF126, PCNA, AIFM3, DNAAF1, MRNIP, GPCPD1, PTPRE, ZNF678, NPEPPS, MTHFD1L, ZNF778, PVRIG, YIPF2, TMEM175, SS18L1, SLC39A9,
MAP1S, GSC2, C8orf76, PTTG1, ZNF547, ZNF185, RFK, AANAT, IL20RB, ZNF366, RBM33, MSANTD4, RPL3, CBX7, HMGCS1, IFT56, TLX3, PASK, SHROOM2, ALDH4A1, GLOD4, ATG3, ZNF383, GPC1, GKAP1,
SNRPA, TSG101, PSMD12, C14orf39, NRSN2, E9PE83, CDC42EP4, SEMA7A, VPREB3, ALS2CL, BCAP31, ZNF773, ARCN1, PCSK1N, CAPZA1, ATP6V1C1, IQGAP3, CDH8, H4C7, VPS8, TRAPPC6A, KCNQ2, GMNC, PACS2, NUP54,
YPEL1, CHP2, SPRYD7, SUMO3, MOB3A, ZCWPW1, CHGA, RAE1, SPACA9, NPY2R, HRH1, GSPT2, CHADL, DNAJC12, IQGAP2, TPP2, COPS7B, TGM3, PLEKHJ1, NFE2, STON2, PXN, WDFY1, XPR1, IL12RB2,
RELB, VPS26A, APCDD1, CDHR1, EPHX3, DSG1, BUB1B, NBL1, COL19A1, CTPS1, TMEM87B, TTC38, SPDYE4, NID2, B3GALNT2, NCOA7, NKD2, PTGFRN, HSPA8, TTLL11, SLC39A14, UAP1, LMCD1, MAML2, FASTKD1,
CCNP, HTR5A, DUSP14, DNAJC22, INSIG2, MBD3L3, C16orf89, KIF23, SERPINE1, SLC25A26, RIDA, ZFY, C6orf163, SMTNL2, SLC68A1, FAM170B, ZSWIM6, BICC1, MLEC, PLA2G10, PDE9A, ACTBL2, SLC38A2, DDOST, SRSF7,
PPP1R2, ESPL1, SASS6, MACROH2A2, COQ7, PCGF5, CHML, CHRNA4, TARDBP, ATP5MG, MAGED2, TSPAN13, UBE2J1, NGLY1, ADARB1, HCRT, MAP6, FAM156A, PIP5K1C, TRADD, SIRPB2, SLC5A5, SNRPD1, KLC4, DNAH10,
MRPS14, WDR48, NPRL2, PLA2R1, TCF12, SPON2, IDNK, CLEC2L, ACVR1, ACAD9, SLC20A2, EPDR1, TOR1AIP1, PET117, ZNF213, MIER2, PGGHG, RAB32, CSRNP1, RPS20, TMEM59L, CASTOR3P, GSTM3, ZNF711, CCDC125,
RIC3, MAP4K1, SAMD8, CELF1, ANP32E, PIGO, MSL2, EPS15L1, NHSL2, ITGB5, RNF141, TRNT1, RPL15, RTCB, SV2B, MEAF6, DTNBP1, ARHGAP22, MLLT1, DUSP29, PON1, UBAC2, H2BC13, XPNPEP3, GPAM,
GLOD5, CCN1, SYT6, ZNF480, DNMT3L, ZNF783, ME1, ADNP2, ALOX5, SNX31, DYM, ASPSCR1, AMN, SPOCK2, SGTA, ARG2, CNTFR, POLR3K, TBC1D3B, STX18, TMEM176B, SIL1, STAP2, GEMIN5, HTATSF1,
RRP1, RPS13, NUP153, ADRM1, LMNB1, ASB7, MAP3K10, HSP90B1, FAM193B, TSTD1, ZNF584, PTPRD, MPC2, BACH2, H2BC11, DMRT3, OR2D3, TBC1D22A, ADGRB3, IL1RAPL2, SLC4A2, KCNJ6, RPAIN, RITA1, CNTN3,
TCTN2, DCT, SARS1, HMGB1, HOXC5, CAPRIN2, ZC4H2, SNCA, C1GALT1C1, KCTD14, DDX19B, ATP5F1B, MYO9B, RNF213, H6PD, ZBTB8A, LRG1, APH1A, METTL14, DUSP28, TMT1B, ICE2, GANAB, LRRC49, SYNJ2,
TBX3, EDNRA, MSRB3, RBFOX2, CACNA2D1, STX3, CHTOP, PLXNB1, ZSCAN21, ITGB3BP, IFT43, NPHP1, BARD1, SPDYE2, PPM1H, AKAP11, CWH43, ARHGEF35, KIAA1549, GNAO1, IRAK3, SBNO2, CDK4, ZBTB16, INHBB,
POTEE, MORN1, GSTM4, Q6ZUH9, SIPA1L2, HERPUD1, SF3A3, PCOTH, SEC61G, GFI1B, PAQR7, H3-4, NRF1, TAF10, ABHD14B, SEC24B, SLFN14, AP1M1, EXOC7, SIGIRR, PSAT1, DVL2, ARHGAP1, SEMA3F, TFAP2D,
KIF15, EFCAB3, GAR1, RRN3, CHST10, PDE7B, HIP1R, SLC4A1AP, TMEM102, TTC4, SRP68, KCNN4, FRZB, BPNT2, MIOX, RPL8, GSDMA, CDS1, PRKAR1B, F6X152, TIMM50, CSNK1D, COLGALT2, ZFPL1, LMAN1,
SRRM5, RGS14, HCAR2, PLXNC1, OBP2A, PMVK, A2M, UNC50, DNAJB9, COL6A5, ARK2C, RNF144B, PTPRC, MGAT4C, ATAD1, DMAP1, BSG, LTK, TARBP2, SHF, NPFFR2, PPP2R1B, BTF3, KLHDC9, NEURL1B,
IFNGR2, PODN, RABGGTB, ABHD10, BCAT1, EIF3G, PAFAH2, GNE, ANKRD17, RINT1, FGFR1OP2, YWHAH, LAPTM5, PKNOX2, Q8NAS8, SLC35E3, GAS6, DMP1, MTFR2, LIG3, EED, COX5A, THSD1, CHCHD3, ITGA6,
AQP11, TDO2, MCM3AP, CFAP65, HSP90AB1, CALML6, ACKR1, ZNFX1, ZNF76, DNAL4, TRIM3, RRAGC, AAK1, TIMM21, DBNL, PEAK3, DHX58, RPL18, DRG1, NHERF2, NARS1, NR3C1, ZNF619, MYO9A, KATNAL1,
TMEFF2, BTBD3, SF3A2, FAM131A, DUSP18, CNIH2, BTN3A1, CXCL14, KCNA3, FAHD1, CMAS, FEM1A, P3H1, ATP4A, PPP1R37, KCNIP1, CDH17, RARS1, BANF1, NXF5, RHOU, RGPD4, DHX8, POLR2A, SPATA20,
IFITM2, ZNF574, PICK1, SLC27A4, SZT2, EXOSC2, CASP3, FANK1, TADA1, RAP2A, ERP29, DUOX1, MADD, EML1, SEMA6A, UBQLN2, MMP2, SMIM29, STYXL1, PARK7, ADAM8, ZSCAN12, TFIP11, KRTAP15-1, DNAI3,
TAF1, BMX, ARHGEF4, ZNF789, ECI2, INPP5J, CDKN2B, COG8, EVX2, HDHD5, GINS3, IGF2BP2, SCRN3, CHCHD1, NKAIN4, DLX4, SMPDL3A, EFHC1, ZBTB7A, CDH10, ARMCX6, R3HDM2, PRDM12, MPHOSPH8, CD276,
SAXO1, MAFF, GARS1, IL11RA, C2CD5, ATP2A2, IMMP1L, PELP1, SEPTIN11, USP47, BORCS6, RNF26, RUNDC3A, ZC3H14, GPLD1, UBN2, TRIM14, ASCL1, TTC32, RBM17, SHE, SYT13, EXOC5, ZC2HC1B, IFNA4,
IL33R, H1-5, ZBTB20, ALDH6A1, PIGK, ABHD4, THAP7, FBH1, CXCL12, MRPL4, ABHD15, UHRF2, LENEP, OR52D1, TTC19, IWS1, GFI1, CNOT1, ITGA2B, PRKCB, REDIC1, ZFP30, FAM234B, TMEM94, UAP1L1,
UQCC6, TMEM259, ZCCHC17, SLC2A14, HSD17B14, STX16, RPL27, MTMR3, MTCH2, DAPP1, NAA80, APOL6, A-575C2, COG7, HDAC8, CHST11, ESYT1, RUSC2, SEM1, RBFOX1, C5, CATIP, MST1, RNF180, NPFFR1,
RFPL4A, FBLN1, RBMX2, MRPL37, TSPYL2, ABCB4, DEF8, CT47A2, RCN2, TESMIN, C19orf47, MGAT3, FNIP2, LYAR, CFAP300, ICA1L, TCEAL1, FMN2, PTPN23, PRKACB, SETD5, NINL, SLC10A3, SRPK2, ARMH3,
N4BP2L1, OPN4, PLEKHM2, CMC4, NHERF1, B3GAT1, GALNT18, GPC2, CPT1B, DNASE2, CPA4, CROT, ABAT, CDNF, IP6K1, CAMK1, BCL11B, IMMP2L, SLC4A3, AMFR, PPP5C, CACNA2D4, RFNG, USP29, RNASE11,
HDAC5, PREB, SEMA3E, SLC28A2, BEX3, NFS1, SRP19, REP15, SPP1, TMEM161A, NCK2, GPR176, PABIR2, PEBP1, PAFAH1B2, PJA1, CPD, ABCA5, ACSL3, NF2, CTNNBL1, NPIPB7, MPZL2, IMPDH2, KIF13B,
UQCC2, ZNF576, SCNN1B, Q6ZRK0, H2AC8, TCERG1, PIK3CD-AS1, AVPR1B, FAM53A, METTL9, METTL24, LIN7B, B8ZZS3, GOLGA8O, RNF112, DCBLD2, DOCK8, ZSCAN32, U2SURP, TREML4, SLC71A2, ACSS1, SETD3, LIFR, TENT4A,
F2RL1, STRIP2, RAB5A, GCA, TNPO3, ACTC1, ARPC5L, U2AF1L4, DMAC1, SLC25A10, NKX3-1, FAM181B, RNF24, FLCN, CT45A1, PIP4P2, NLGN4X, TPRA1, UBE2D1, MICOS13, LYRM7, PRMT2IP, RICTOR, CNPY4, NSF,
IARS2, DSCAM, PPARG, LOC100131514, GTPBP1, ADAM17, PSIP1, THRSP, SNRPD2, NAP1L5, GTPBP8, ASCL4, GDF3, TMEM266, RBMS3, MFN1, TAOK1, CCDC110, CYP2B6, GLMN, COPS4, PTGER4, FAIM2, VAMP4, ZNF84,
TMEM192, SIGLEC7, FIRRM, BCAR1, PROSER1, FER, KCNJ16, BAIAP2L2, TMEM106C, SCPEP1, UFSP1, NAT10, CALU, SACM1L, ZNF549, P2RY14, CA14, PITRM1, COG5, FBXW7, MYO18A, CACYBP, PSMD13, SUMO1, TMEM268

Set: Hippocampus
